Organism: Sus scrofa
Source: miEAA, GO Annotations indirect mature

microRNAs (1):
ssc-miR-187

microRNA set: negative regulation of transcription by RNA polymerase II (GO:0000122)
